Organism: Homo sapiens
Source: ChEA3 tissue library, other lower GI
Content: genes co-expressed with the factor in samples of this tissue

Co-expressed genes (300):
ICE2, AGO3, TRIM13, MMS22L, ZNF451, ZNF121, ZNF268, PHIP, KIAA0586, RO60, ZNF347, MDM4, HOOK3, CEP97, FZD3, ZNF772, MRPL42, RIF1, ZNF292, CDKL5, CCDC122, SCAF11, RP11-382A20.3, PHF20L1, USP8,
ZNF562, HELB, PCM1, SHPRH, ZBTB37, XRCC2, ZNF37A, ZNF43, PUS7L, OPHN1, REL, BAZ2B, ZC3H11D, ZNF264, ZNF141, ACVR2B, ZNF431, QTMAN, BDP1, DNAH14, CFAP69, ODF2L, ZNF280D, INTS6, TRIM59,
SMAD2, NUP155, PPIP5K2, NSD3, CTDSPL2, CACNB4, S100PBP, RICTOR, UGGT2, ZNF471, GSTCD, BPTF, EVI5, ZNF678, GPR137C, ZNF844, TAS2R64P, ZNF493, TYW5, PTBP2, CEP135, PCDHB13, ZDHHC15, RP11-437B10.1, RFTN2,
REST, ZNF284, CLN5, ZNF100, PIAS2, PHF14, TPH2, MLH3, PHC3, RUFY3, ZIK1, MRE11, ZNF235, HTRA4, HACE1, EIF4E, SSBP2, PBRM1, DNTTIP2, MGA, ATXN3, PTPN4, VIRMA, LCLAT1, EFCAB6,
ZNF594, ATRX, ORC4, AFG2A, TUT4, ZNF221, N4BP2L2, ZNF714, FBXO22, TNRC6B, ARID4B, RUFY2, MPHOSPH9, LRIG2, MYO9A, NEK4, USP37, BRWD1, NPAT, ARHGAP28, ZNF430, SENP5, SPICE1, NEMP2, ZNF37BP,
RP11-536C10.3, TEX9, CPLANE1, ZGRF1, CTD-2554C21.2, SENP6, BRCA2, LDHAL6CP, DOCK7, TTC7B, ZNF480, NAA15, PHF3, ATM, GTPBP10, MTAP, PAPOLG, ZNF445, HERC4, CPSF2, B3GALNT2, ZNF891, TOGARAM1, ZNF559, ZNF841,
ZNF254, ZNF780A, ASB4, CEP78, TAS2R63P, ZNF709, THOC2, RPAP2, ZNF233, ARIH1, TMC2, MBD5, CHD1, ZNF519, ATF7IP, TRPM7, LHFPL5, ZYG11B, ZNF397, ZNF506, ZNF484, ZNF333, AC073052.1, INTU, ATAD5,
ZNF638, RP11-1264N5.1, ZNF148, TEX35, ZNF708, BMPR1A, AC092881.1, ZNF644, ZNF595, PCNX4, TPR, NKTR, TRIM33, GNAI3, ZFP30, ZFYVE16, EYS, GCSAML, DYNC2H1, TAS2R31, RP11-47I22.4, TBC1D32, SP4, ANKRD36C, SPATA6L,
ZNF626, GDAP2, CACUL1, ANKRD36, KCNV1, RP11-749H20.3, ABI2, TAF2, TAS2R19, THAP6, TRDMT1, CHD9, RP11-358D17.1, WFDC11, LINS1, ZNF124, TET1, AL023806.1, ZNF667, SENP7, ZNF660, TAS2R15P, TAS2R30, ZNF136, HTN3,
ANGEL2, RNF115, ATR, MYLK3, JMJD1C, SCAI, GMPS, TET2, B3GAT1, KANSL1L, RP11-313J2.1, KLRD1, RLIM, WDPCP, NOPCHAP1, ALG10B, DELEC1, RNF217, SMC5, ZNF782, SPATA6, ATAD2B, PRDM5, RP11-124L9.2, SFT2D2,
MAB21L3, BOD1L1, NPHP3, PDS5B, OR11A1, ZMYM2, RP11-453N18.1, MTF2, TRIP11, ZNF780B, KMT2E, CEP85L, ZNF470, RBM39, CCDC169, MAP3K1, CRLF3, NIPBL, CEP57L1, CCDC88A, AC000367.1, E2F5, TECRL, RALGAPA1, DPY19L1P1,
FER, ZNF737, TRPS1, ZNF681, UBR3, ZNF260, ZNF285, BRD10, ZZZ3, DBT, VPS50, ZNF236, CYP46A1, ARL17A, ZNF568, ZBED6, DDHD1, ZNF793, CCDC125, NAA25, KIAA1958, GGNBP1, KDM5A, PLEKHA3, BBX

Transcription factor: ZNF426 (zinc finger protein 426)
